Set: positive regulation of megakaryocyte differentiation
Species: Homo sapiens
Database: Harmonizome dataset GO Biological Process Annotations 2025
Description: Any process that activates or increases the frequency, rate or extent of megakaryocyte differentiation. (Gene Ontology, GO_0045654)
Link: http://amigo.geneontology.org/amigo/term/GO:0045654
Set type: biological process
Association: gene-biological process associations from curated gene annotations
Measurement: association by literature curation

Genes (9):
SCIN FAXDC2 TESC THPO RAB7B ZNF16 MTURN PITHD1 HMGB2
